KLF7 (KLF transcription factor 7)
Homo sapiens, ChEA3 tissue library, adipose

Content: genes co-expressed with the factor in samples of this tissue

Co-expressed genes (300):
KAT6A, SETD5, PRRC2C, ATXN7, FOXP1, KMT2E, PHF21A, TJP1, GATAD2B, CLIP1, TNRC6C, NIPBL, KAT6B, ZNF90, HIVEP1, MLLT10, SRRM1, MED14, YLPM1, EMSY, AGO1, SLC4A5, NHSL2, ARID1A, NCOA6,
MTF1, PUM1, PHACTR4, POU2F1, CAMK1D, CREBBP, GPATCH8, CDKL5, TPR, KMT2A, SPEN, CNOT4, KANSL1, HIF3A, BRD10, EP300, ATXN2, BOD1L1, CNTLN, WNK1, ABI2, SCN3B, PIAS1, CACNA1D, ZFPM2,
VEZF1, SLCO3A1, SCAF4, PLCB4, RNF115, RP11-288H12.3, AKR1B10P2, EXPH5, RSF1, TRIM33, SON, ZBTB8A, PRDM2, AUTS2, TNRC6B, RASAL2, ARHGEF12, SIN3A, RP11-274B21.1, PTCHD1, SHC4, NIN, TRIM56, MAGI3, CLASP1,
NCBP3, TET2, ZFP36L1, NCKAP5, MBD5, RPS6KA5, GABPB2, SSBP2, PHF12, CDC42BPA, TAF3, MEF2A, GOLGB1, HIVEP2, GARRE1, AP4S1, ERC1, AFF1, RPRD2, S100PBP, USP8, NCOA1, BPTF, RUNX1T1, PEAK1,
AC079248.1, NEXMIF, ARIH1, MLANA, MPHOSPH8, WIPF2, NFIB, TUT4, CACNB4, KLRD1, ZC3H14, UBN2, FAM193A, RAB21, BRWD3, OTUD7B, SHROOM4, IRAK1BP1, KIR3DX1, ATXN7L1, CYP3A5, PCM1, LRRFIP1, TTC7B, USP7,
C10orf53, RBM28, KLF6, USP54, RBM25, ZC3H13, SRRM2, ATP11A, PER2, RBMS1, NCOA7, SLC4A8, SMARCA2, CHD6, PIK3C3, NME9, NSRP1, GLRA3, ZNF891, WDFY2, ZNF384, TUBBP10, FBXL20, FILIP1, TNRC6A,
ABHD18, WASF2, RP3-393P12.1, BICRAL, RP11-153I24.5, HYPK, PTCH1, BTBD7, MGAT4C, TENT4B, OTUD4, ARHGAP26, USF3, BMPR2, ASB3, ZNF366, ELF2, MAML2, ZFHX4, MEF2D, SPATA2P1, RGPD1, RBBP6, HLA-V, ZSWIM6,
FILIP1L, MYCBPAP, SLC6A14, FNBP1L, NUP214, MC2R, DRC5, ZHX2, PRDM1, CFLAR, ODF2L, GRIN2B, HNRNPRP1, PSG2, MTCL2, BAZ2B, FOXL2NB, SRGAP1, PDZD8, ASH1L, PHIP, ANKRD17, NBPF9, EGR1, UBAP2L,
RP5-1198O20.5, MUC15, ZNF462, ATP6V0A2, GJC1, ARID5B, ORC6, KMT2D, MACF1, TREML2, KLHL6, BCOR, USP49, HUNK, ZNF207, ZNF746, CNOT2, MMS22L, SLC24A4, CDH8, AGO3, HELB, MAML3, PATJ, REL,
RD3, TSC22D2, MYO9A, ZNF562, SEC24B, SPRED2, MDM4, CTB-95D12.1, AEBP2, SFT2D2, ROBO2, KCNJ6, CCL28, ZNF791, AAK1, KCNC4, HUWE1, LPO, OLA1P3, RP11-34P1.1, FRY, CPEB4, RALGAPB, LDB3, ZCCHC14,
TAF1L, HLA-DQA1, SNX27, PPP3CA, RNF38, THAP12P9, SPECC1, DDX50P1, KIAA1328, PGM5P2, WAC, NXPE4, ADAMTSL3, DYNC2I1, APOA2, SMAD4, ZSCAN30, ASAP1, EPB41L4A, CEP43, TESMIN, PTPN14, EPC1, BRAF, MSL2,
ZNF142, ZC3H12D, KDM2A, SEMA3E, TMPRSS13, KMT2C, KLF7P1, ANKLE1, DRC7, ZNF609, VPS13B, SYNJ1, ZMIZ1, KDM3B, PCDH1, DHX36, RP11-12A20.7, CR1L, GNAO1, ANKRD36B, RPAP2, AC073109.2, ZFC3H1, EDN1, ARFGEF1
